GO term: aflatoxin metabolic process
Species: Sus scrofa
Database: Gene Ontology annotations
Description: The chemical reactions and pathways involving aflatoxin, a fungal metabolite found as a contaminant in moldy grains that induces liver cancer. Aflatoxin induces a G to T transversion at codon 249 of p53, leading to its inactivation. Aflatoxin is converted to a chemical carcinogen by P450.
Identifier: GO:0046222
Synonyms: aflatoxin metabolism
Parent terms: is a mycotoxin metabolic process
Aspect: biological process
Evidence codes: IEA electronic annotation

Genes annotated directly (1):
- CYP2W1 (cytochrome P450 family 2 subfamily W member 1): involved in, IEA
